# neuroblast delamination

Organism: Danio rerio
Source: Gene Ontology annotations
Aspect: biological process
Evidence codes: IMP mutant phenotype

The negative regulation of cell adhesion process in which a neuroblast splits off of a neurectodermal sheet.

Genes annotated directly (1):
- gsc (goosecoid): acts upstream of or within, IMP PMID:27791112

Identifier: GO:0060234
Parent terms: is a delamination
